Organism: Caenorhabditis elegans
Source: WormEnrichr library Anatomic Associations WormBase 2018
Set type: genes associated with an anatomical structure

Genes (44):
ace-2 add-1 cam-1 ceh-14 cfi-1 cho-1 deg-1 deg-3 dhc-3 dkf-1 dop-5 egl-5 flp-11 flp-20 glr-1 glr-2 goa-1 gpa-16 inx-13 inx-19 inx-7 kel-8 mab-21 mab-9 mec-6
mps-3 mps-4 mpz-1 ncam-1 nhr-83 nmr-1 pdfr-1 pnc-1 rab-6.1 rig-1 rig-6 seb-3 ser-2 unc-17 unc-3 unc-36 unc-8 unc-9 vab-15

Gene list: PVC(WBbt:0005840)
